Organism: Saccharomyces cerevisiae S288C
Source: Saccharomyces Genome Database phenotype annotations

Genes whose perturbation gives this phenotype (1):
- SRO7 (Rab GTPase-binding protein SRO7): null, classical genetics PMID:9837945

Phenotype: metal resistance: decreased (sodium(1+))
Parent terms: is a metal resistance: decreased
